isthmic part of the periaqueductal gray
Mus musculus (genes given as human orthologs), Harmonizome dataset Allen Brain Atlas Adult Mouse Brain Tissue Gene Expression Profiles

Set type: tissue
Association: gene-tissue associations by differential expression of gene across tissues
Measurement: gene expression by in situ hybridization

High expression (410):
WASHC4, GPR176, FAM120C, TVP23A, BTNL9, SARS2, HMGCLL1, H2BW2, SHROOM4, CERS1, GPATCH11, CECR2, NSD2, CRYGB, RPAIN, PPIL4, GJD3, NFKBIB, SUN3, PLXNA1, TMEM86B, SHMT2, KCNJ1, HNF1A, NIPAL1,
HAUS6, RRAS, FEN1, TACR2, VIRMA, SPAG11B, CITED1, PLCXD3, NEUROD4, LENG1, FERMT1, NEK3, DRD5, ZFP90, NINL, C8G, NHEJ1, CLEC11A, PAX5, HOXA6, CRYGD, RUFY1, DCAF15, GTPBP4, FLII,
ME1, LRRC24, SLC29A2, IL12A, ZNF592, PBK, LPCAT1, PRR14L, IFNA4, HNF4G, DDX51, INSC, CBX1, BPI, CD80, KIZ, RUVBL2, FAABTP, USP6NL, OR51D1, HTRA2, WBP2NL, SPX, RPS18, FAT1,
UBE3D, PLEKHA3, SIX6, STBD1, PEG3, PWWP2B, BTBD2, KRT14, ALG5, POLG2, BRIX1, SLC37A4, TRIM39, SNAPC5, ATPSCKMT, ERICH6, IL23A, GGPS1, SENP8, TUFT1, RNF212, CRYGN, ARHGAP15, PEDS1, ITGA8,
LILRB4, COXFA4L2, NEUROG1, WDFY2, PHF8, CTDSPL, TAS2R60, HTR2C, OR4B1, RTKN2, CCDC87, DTWD2, CCT6A, TIMM9, MMP13, C19orf81, ZIK1, CTPS2, PHRF1, ZSCAN22, FYTTD1, SETX, ADIPOR1, RARS1, CCDC66,
EPHB1, RPS20, OR1N2, ITPR3, LRRIQ4, TXNRD1, ZNF471, ARL14EPL, FBXW8, GLYR1, FCRL1, KAT2B, FBXO5, NFATC2, TRIM23, PNLIP, ABCA1, CAND1, GGA3, PHF1, DDX28, CDKL1, LMLN, GAMT, SKIC2,
CYP3A7, ZNF169, ZNF469, MYBPHL, DIAPH1, DHX35, YTHDC2, CIP2A, NUBP1, WWOX, RPL37, C5orf63, MAN2C1, VLDLR, TSEN15, SPEM1, SIRT1, EPHB2, RNF113A, LYPD6B, FCHSD2, LARP4B, NR2E1, FBXL17, RECQL,
BMP10, ALOXE3, MAPKAPK3, ZNF354B, SS18L2, ERGIC2, SIMC1, ZFP30, RCE1, PCDHGB3, ZCCHC2, S100A13, ASGR2, AKR1C3, CMC1, CYSRT1, GPR183, IKBIP, PFKFB1, QTRT2, ZNF846, RPS4Y1, AMBN, HNRNPR, C8A,
SLC45A4, KLF14, ZNF106, TENT4A, CCDC17, FNDC7, CDC7, RASSF5, USP9X, EID3, TINF2, ABCC12, LPCAT2, GPR139, SLC7A6, FAM221B, NUP35, TFCP2L1, AP1M2, TTC3, COLGALT2, TMEM102, GPR180, RXYLT1, HSF2BP,
AMIGO3, WRN, TMEM117, CDAN1, CKAP5, MRE11, AP1S2, VSX1, LIF, FARSA, MEX3D, MTERF3, OR8I2, CRBN, SCAMP3, SDHAF2, SNX18, LRRC10, TBKBP1, EIF1AX, SYMPK, AOC2, KLHL6, UGT2A2, CGAS,
LRRC75B, HMOX1, BMP2K, PABPC1L, APC, CPXM2, ORC4, EVA1C, FKBP11, POLR2M, CA1, SPACA3, UBE2U, CAD, TMEM94, GPR149, VWA8, SPCS1, ZNF189, KLK10, PREPL, GIP, NIM1K, DRG1, CFAP57,
BPIFB6, TCEANC2, PCID2, MAPKBP1, TNFAIP8, ADGRG6, NQO2, CAPN7, SP1, MON1A, GDPD1, GPKOW, IFT43, TRERF1, NAXE, ZNF407, PAQR8, RWDD1, PRICKLE3, ZNF174, ZNF226, SAMM50, CYTH4, S100A9, MOGS,
BNC2, POFUT1, GPAA1, TRAF1, CXXC4, SPATS1, ADAM9, S100A14, ZNF524, NSRP1, POU2AF2, MAGEA11, ZNF48, UGT1A6, TTC23L, MAP3K13, RAB5B, GNE, RPL13, TRIM8, CDK12, LTBR, OGG1, USH2A, KCNMB2,
LVRN, VTI1A, ZFP1, DUOX1, RPTN, GLB1, MFAP5, MCF2, NMRK2, METTL16, RPP30, TANGO6, C16orf54, TMEM60, SH2D6, EXOC2, TNKS, FUT9, HOXB13, BFSP1, MSX2, PPP2R2D, ATP6V1G3, MAGEB5, RND1,
ERN1, MYO3A, HCFC1R1, IFT122, SLC4A9, PLS1, NOTCH1, SEMA7A, TMCO6, CDH16, PDCL3, TXNL4A, IGHMBP2, UXT, HILPDA, ORAI1, TRAPPC1, PLIN5, HAT1, DNHD1, INKA1, ZFAND2A, TTLL10, SFXN1, SMG7,
SETD1A, CIDEC, SHROOM2, YJU2B, DLX4, TAS2R4, PIGQ, ZNF526, HSF4, FAM47A, INCA1, CDC5L, DSCAM, RNMT, CREBRF, ASB12, CHAT, GALK1, RAB4B, THEM5, SGCB, MTIF3, STC2, TSPAN6, PER3,
SMIM7, ZFP91, NCBP3, ZNF235, KLHL14, NR0B2, IRX4, EXD1, PROP1, RBM46

Low expression (316):
CIAO3, KLHL3, CINP, TWF2, CTSK, PDC, FBP2, PRDM9, NRARP, DMBT1, STMND1, DNMT3L, CNOT8, OR1B1, CD53, SEC63, C10orf62, CLDN6, MPG, TEX44, GOLPH3L, RPP40, ULBP1, ANXA13, EXO5,
G6PC1, CARM1, MOGAT2, TAP2, TRIB3, MFSD2B, PARD3, SLC35D4, CCN4, TIPE1, RTL4, NEURL2, USB1, SLC25A32, FXYD1, COL22A1, UQCRQ, EIF4EBP3, JMJD4, GEMIN5, SHMT1, FOXD1, LMO7, GASK1B, FBXW9,
RASSF7, ZDHHC5, OR2T1, SH3RF3, ADAMTS18, ILF2, TARM1, CYP3A5, GAS2L3, PHF7, IL2RB, TXNDC11, ADAMTS20, ZFP3, GP6, SLC35B3, EFCAB7, PKD1L2, ALG3, NOS2, CCNB1, CENPH, UTP25, FBXO8, HAUS1,
PPP1CA, HGFAC, FARS2, GALC, TMEM53, CLBA1, A4GALT, SURF4, TRPC7, SIM1, ANO2, NPBWR1, LARP1, SMTNL2, ARL14, TAPBPL, BSPRY, LPAR5, FJX1, NDST2, OR4C45, CD96, ZXDC, SEC16A, SLC15A3,
THRB, KMO, CSRNP2, PDE6A, PGM2, MAP4K1, RNF144B, CFB, KDM8, CD109, CD86, ANKRD22, IRF4, MGME1, CNOT6L, C12orf60, RMND5B, TOPORS, NT5E, GMNC, MOV10L1, ZFP42, ADI1, DNASE2, ALG9,
ACTRT3, MNMIP1, NOP16, PELI1, YAE1, SGIP1, RNF2, SDCBP2, ALKBH8, GSTO2, ZNF691, SLC43A1, GEMIN4, CDC42EP5, CIMAP1A, CHRNE, TMEM209, SLC26A2, ARID5A, ANKMY2, CCNJ, EGR4, RGL3, UCHL5, GRAP2,
ACAP3, SURF6, VPS16, TRAM2, BEND3, TAAR6, SOCS6, ZFYVE26, CCDC117, MMP12, STOM, ARG1, HEG1, HOXA7, SULT1C2, C6orf15, MMRN1, INHBC, CCNH, PLAC1, BRPF3, ZNF613, C9orf40, C11orf24, NAT8,
TEX22, IL6R, EFCAB6, EIF4EBP2, TIAM1, DAPP1, SYPL2, RAMP2, C4orf17, SLC4A1, NOC2L, ADH1C, MGAT1, CCS, TEX13A, CASP7, C2, DDX6, SEH1L, SNTA1, MAP3K21, HAO2, PEAR1, ARHGAP30, KRT84,
RMND1, SLC51B, C20orf173, TAS2R40, C1QTNF9B, JHY, PGK2, CCL22, YBX1, SELENON, NDST1, TBX10, TMEM171, REG1A, ATP6V0A4, METTL22, LYZL1, SERP1, DAZ2, MFRP, TRPV2, ZNF292, TSSK3, CHAC2, DNAJB13,
B3GALT2, FANCB, EDDM3B, YAP1, ATF6, EFL1, DENND6A, ARL5B, RAG1, HTR2B, ZNF879, OSGIN1, ADAM21, COX16, PCGF1, CACUL1, GNPAT, VPS54, TSPAN33, SLC12A7, FBXO6, CLPX, PLA2G3, TMEM114, ERCC8,
UBQLNL, DEPTOR, LMBRD1, RNF167, DDX3Y, PRR5, PSMG3, ANGPT1, FRAS1, FSCN3, ALPK3, SPNS3, TCL1A, CYP26A1, MAGT1, HTR3A, VPS4A, GDF2, MRPL27, PEX11A, CPA3, C1D, ZNF697, DNASE1L1, GTF2H1,
PHF21B, CFAP96, SPATA7, HSD17B12, RNASE13, FOXR1, HS1BP3, SFT2D2, TAB2, OR2T6, TMEM248, RTN4RL1, DNAH2, NLRP5, CHCHD6, SORBS2, MMP21, PKN2, SNORC, BCL2L2, INMT, HNRNPF, RNFT2, ELMO3, DNTTIP2,
LAIR1, TREM1, NRAS, LOC102723899, UGT3A1, HDGFL2, RGS4, PPWD1, TAGLN2, RFC4, STK4, ITGB5, MOSMO, CACNB1, FGFBP3, MUC6
